# Satb2

Organism: Mus musculus
Source: miEAA, NPInter mature

microRNAs (8):
mmu-miR-155-5p, mmu-miR-3475-3p, mmu-miR-1306-3p, mmu-miR-302b-3p, mmu-miR-182-5p, mmu-miR-693-3p, mmu-miR-367-3p, mmu-miR-882
